Organism: Drosophila melanogaster
Source: TargetScan Fly 7.2
Method: predicted from conserved seed matches in 3' UTRs; 8mer sites are usually the strongest, then 7mer-m8 and 7mer-A1

Predicted targets whose best site is 7mer-a1 (44):
Ae2, app, Axn, CARPB, CG10543, CG12024, CG13631, CG13675, CG14459, CG18870, CG31550, CG32772, CG42245, CG42271, CG42526, CG44195, CG46244, CG5191, CG6685, CG7115, CG7685, CG7702, CG8369, CG8654, Dhps,
dpr6, dup, Fas1, gpp, Hr38, Mes2, oaf, orion, OtopLa, Pde11, Pde8, PolI, Rab30, RapGAP1, Swip-1, Sxl, TFAM, Tnks, wech

Predicted targets whose best site is 7mer-m8 (31):
CG45087, pre-mod(mdg4)-K, CG5850, heca, loaf, Cks85A, vig, pre-mod(mdg4)-P, CG42455, msi, pre-mod(mdg4)-L, CG46318, CG6163, GalT1, CG46320, CG32206, Dad, S, CG11537, CG14402, CG17816, Ank2, S6kII, CG44325, Gpo1,
GlyT, GABA-B-R3, goe, CG6805, CG32695, Abp1

Predicted targets whose best site is 8mer (49):
- Csgalnact (Chondroitin sulfate N-acetylgalactosaminyltransferase)
- CG32647 (uncharacterized protein)
- Gasp (gasp)
- CG4619 (uncharacterized protein)
- scrt (scratch)
- Mical (Molecule interacting with CasL)
- Tollo (tollo)
- CanA-14F (Calcineurin A at 14F)
- grh (grainy head)
- ps (pasilla)
- luna (luna)
- Nedd4 (Nedd4)
- CG1888 (uncharacterized protein)
- kek1 (kekkon 1)
- Tsp97E (Tetraspanin 97E)
- koi (klaroid)
- CG9886 (uncharacterized protein)
- qkr54B (quaking related 54B)
- fal (falten)
- BuGZ (Bub3 interacting GLEBS and Zinc finger domain protein)
- CG5359 (uncharacterized protein)
- PsGEF (Protostome-specific GEF)
- scb (scab)
- Cdc50 (Cell division cycle 50)
- Eip93F (Ecdysone-induced protein 93F)
- RhoGAP18B (Rho GTPase activating protein at 18B)
- Ncoa6 (Nuclear receptor coactivator 6)
- CG5793 (uncharacterized protein)
- Lac (Lachesin)
- Syp (Syncrip)
- CG46307 (uncharacterized protein)
- CG10979 (uncharacterized protein)
- Septin4 (Septin 4)
- CG17167 (uncharacterized protein)
- CG43867 (uncharacterized protein)
- nAChRalpha5 (nicotinic Acetylcholine Receptor alpha5)
- Dyrk2 (Dual-specificity tyrosine phosphorylation-regulated kinase 2)
- Cndp2 (Cytosolic non-specific dipeptidase 2)
- Mef2 (Myocyte enhancer factor 2)
- VhaM9.7-c (Vacuolar H[+] ATPase M9.7 subunit c)
- Trf4-1 (Topoisomerase related function 4-1)
- Tsp66E (Tetraspanin 66E)
- CG9426 (uncharacterized protein)
- plx (pollux)
- Pka-C1 (Protein kinase, cAMP-dependent, catalytic subunit 1)
- CG13748 (uncharacterized protein)
- Hil (Hillarin)
- CG6168 (uncharacterized protein)
- mgl (Megalin)

microRNA family: miR-989-3p
